Organism: Mus musculus
Source: Enrichr library TargetScan microRNA 2017
Set type: predicted targets of a microRNA
Resource: http://www.targetscan.org/

Genes (1782):
2900026A02Rik, Aacs, Aadacl3, Aadacl4, Aak1, Aarsd1, Aatk, Abca12, Abca5, Dcc, Abcd3, Abcg4, Abhd5, Abhd8, Abl2, Ablim3, Acaca, Acad10, Acap2, Acap3, Acbd4, Ace2, Acoxl, Actl10, Actn1,
Actr5, Acvr1, Acvr2a, Acvr2b, Adam12, Adam17, Adam19, Adam22, Adamts10, Adamts15, Adamts17, Adamts18, Adamts2, Adamts3, Adamts9, Adamtsl2, Adarb1, Adcy1, Adcy2, Adcy5, Adcy9, Adgb, Adgrb1, Adipor2, Adnp2,
Adra1d, Adrb1, ADSS, Afap1, Aff3, Aff4, Agap1, Agap3, Agfg1, Ago1, Agpat4, Agps, Agtr2, Ahcyl1, Ahr, Airim, Ak1, Ak2, Akain1, Akap11, Akap5, Akip1, Akt2, Aktip, Alg13,
Amer2, Ammecr1l, Amot, Amotl1, Amotl2, Angpt2, Angptl4, Ank3, Ankle1, Ankrd13a, Ankrd13b, Ankrd23, Ankrd40, Ankrd49, Ankrd52, Ano5, Anp32e, Antxr1, Ap1ar, Ap1g1, Ap4e1, Apaf1, APCDD1L, Aplnr, Appbp2,
Aptx, Arf3, Arf6, Arfgef2, Arhgap22, Arhgap23, Arhgap24, Arhgap44, Arhgef10, Arhgef12, Arhgef4, Arhgef7, Arid1a, Arid1b, Arid5b, Arih2, Arl10, Arl13b, Arl5b, Arl8a, Armc8, Armcx3, Arnt2, Arpp21, Arrdc4,
Arvcf, Asb1, Asb10, Asb7, Asph, Atad2b, Atf6, Atg4b, Atp11a, Atp13a1, Atp13a4, Atp2a2, Atp2b1, Atp2b2, Atp2b4, Atp6v0a4, Atp6v1a, Atp8a2, Atp9a, Atrn, Atrnl1, Atrx, Atxn1, Atxn1l, Aunip,
Axin2, B3galnt2, B3galt1, B3galt4, B3gnt7, B4galnt4, B4galt6, Bach2, Bag2, Bahcc1, Baiap2, Bak1, Basp1, Bbx, Bcar1, Bcat1, Bcl11a, Bcl11b, Bcl2l11, Bcl2l2, Bcl7a, Bdh1, Bdh2, Bdkrb2, Bend4,
Bet1l, Bhlhe41, Blmh, Bloc1s6, Bmp3, Bmp7, Bmpr1a, Bmpr2, Brd3, Brd8, Brf2, Brms1l, Brwd1, Brwd3, C10ORF55, C11ORF45, C11ORF87, C11ORF95, C12ORF49, C14ORF119, C14ORF28, C16ORF52, C16ORF87, C16ORF89, C17ORF53,
C18ORF25, C18ORF54, C19ORF47, C1galt1, C1ORF198, C1ORF226, C1ORF228, C1QTNF8, C2cd4b, C2ORF68, C2ORF71, C5ORF30, C5ORF51, C5ORF63, C6ORF120, C6ORF223, C6ORF89, C7ORF73, C8ORF46, C8ORF82, Cacna1c, Cacna1e, Cacna2d3, Caln1, Camk1d,
Camk2d, Camkk1, Camkk2, Camsap2, CAPN14, Capn3, Card14, Casp8ap2, Casz1, Cbl, Cbll1, Cbln2, Cbx2, Ccdc14, Ccdc149, Ccdc174, Ccdc186, Ccdc25, Ccdc50, Ccdc62, Ccdc71l, Ccdc88c, Ccl8, Ccn1, Ccne2,
Ccng2, Ccnj, Ccnl2, Ccnq, Ccnyl1, Ccr7, Cd109, Cd22, Cd244a, Cd276, Cd44, Cd84, Cd8a, Cd99l2, Cdc14a, Cdc42se2, Cdc7, Cdca4, Cdh5, Cdh6, Cdhr3, Cdk12, Cdk18, Cdk19, Cdk6,
Cdkl3, Cdon, Cds2, CEMP1, Cep170b, Cep43, Cep68, Cerk, Chd4, Chic2, Chm, Chml, Chrna2, Chrna4, Chrnb1, Chst11, Chst13, Chst3, Chtop, Cibar2, Cidec, Cilp, Cilp2, Cipc, Cisd1,
Cisd2, Cisd3, Clic5, Clmn, Clrn1, Clrn3, Clybl, Cmpk1, Cnot6l, Cnot7, Cnr1, Cntn5, Cog3, Cog5, Cog6, Col10a1, Col11a1, Col17a1, Col19a1, Col24a1, Col26a1, Col2a1, Col3a1, Col4a1, Col4a3,
Col4a4, Col4a5, Col5a2, Col5a3, Col6a3, Col7a1, Colq, Commd10, Cops7b, Copz1, Coro1c, Coro2a, Cox11, Cpped1, Cps1, Cpsf6, Cpsf7, Cramp1, Creb3l3, Crebl2, Crispld1, Crmp1, Crtap, Csde1, Csf1r,
Csnk1d, Cspg4, Csrnp1, Csrnp2, Csrnp3, Cstf2t, CT45A5, Ctcfl, Ctr9, Ctsa, Ctsc, Ctsk, Cul2, Cul5, Cux1, Cxcl13, Cxcl16, Cxcl9, CXORF40B, Cyb561, Cyb561d1, Cyld, Cyp19a1, CYP21A2, Cyp24a1,
Cyp7b1, Cyth1, D130043K22Rik, D5Ertd579e, Daam2, Dact1, Dapk1, Dapp1, Dazap2, Dbt, Dcaf4, Dclk1, Dclk2, Dclre1b, Dcun1d1, Dcun1d5, Ddah1, Ddn, Ddx3x, Ddx46, Ddx5, Denr, Dgkd, Dhcr24, Dhx33,
Diaph1, Dio2, Dip2b, Dip2c, Dis3, Disc1, Dlat, Dlg2, Dlst, Dlx1, Dlx5, Dmc1, Dmrta2, Dnaja3, Dnajb12, Dnajc11, Dnajc30, Dnajc5, Dnal1, Dnm1l, Dnmt3a, Dop1a, Dpp8, Dpysl3, Dpysl5,
Dsc2, Dsg4, Dtna, Dtx4, Dusp18, Dusp2, Edar, Edem1, Ednrb, Eef2k, Eeig2, Efna2, Efna5, Efnb2, Ehhadh, Eif1ax, Eif2b1, Eif3l, Eif4a3, Eif4e, Eif4e2, Eif4e3, Eif4ebp2, Elac1, Elavl1,
Elavl3, Elfn2, Elk4, Ell, Elmod2, Eln, Elovl4, Elovl6, Elp3, Emb, Eml6, Enpp2, Enpp5, Ensa, Entpd7, Ep300, Epb41l4b, Epb41l5, Epha10, Ephb3, Eps15, Eps8l2, Erbb3, Erc2, Ereg,
Ermn, Ermp1, Espnl, Esrp1, Esyt1, Evi5l, Exoc2, Exog, Ext2, Eya4, F13a1, Faf2, Fam120c, Fam163a, Fam168b, Fam216b, Fam222b, Fam32a, Fam53b, Fam76b, Fam81b, Fam91a1, Fastkd2, Faxc, Fbn1,
Fbn2, Fbxl18, Fbxl2, Fbxl20, Fbxl5, Fbxo25, Fbxo40, Fbxo45, Fbxw7, Fchsd2, Fermt1, Fgd5, Fgf12, Fgg, Fhdc1, Fignl2, Fiz1, Fkbp7, Fkbp9, Flg2, Flt1, Fmnl2, Fmnl3, Fnbp1, Fnbp1l,
Fos, Foxi1, Foxj2, Foxo3, Foxred1, Foxred2, Frat2, Frs2, Fsd1l, Fto, Fundc2, Furin, Fut2, Fut8, Fyb2, Fzd4, Fzd5, G3bp2, Gab1, Gabrg1, Galc, Galnt12, Gask1b, Gata2, Gata4,
Gatad2a, Gc, Gbp2b, Gbp3, Gch1, Gfer, Gfra1, Gigyf2, Git2, Gja8, Gjb2, Gli2, Glis2, Glod5, Glrx, Gmfb, Gmnc, Gna12, Gnai1, Gnl1, Golga1, Golga7b, Golim4, Gopc, Gorab,
Gorasp1, Gosr2, Gp1bb, Gpbp1, Gpc6, Gpnmb, Gpr107, Gpr12, Gpr137c, Gpr156, Gpr17, Gpr180, Gpr37, Gpr6, Gpr82, Gprc5a, Gprin1, Gprin3, Gramd2b, Grem1, Gria1, Gria3, Grin2a, Grin2b, Grina,
Grip1, Grk2, Grm4, Grm5, Grm6, Gspt1, Gtf2e2, Gtf2h1, Gtf3c2, Gtpbp1, Guca1a, Gucy1a1, Gucy1b1, Gxylt2, Gyg1, Habp4, Hapln1, Has3, Hbp1, Hbs1l, Hcar2, HCAR3, Hcfc2, Hddc3, Hectd3,
Hecw1, Helz, Hemk1, Herc4, Hey1, Hey2, Heyl, Hhex, Hic2, Hif1an, Hif3a, Hip1, Hipk1, Hipk2, Hltf, Hmbox1, Hmcn1, Hmgb1, Hmgcs1, Hnf1b, Hnf4g, Hnmt, Hnrnpdl, Hnrnpul2, Hoxa10,
Hoxb7, Hoxc11, Hoxc13, Hoxd10, Hrnr, Hs2st1, Hs3st3b1, Hspa2, Hspb7, Htr2c, Htt, Hvcn1, Hyal2, Hycc2, Ibsp, Ica1l, Ice2, Icos, Idh2, Iffo2, Ifi30, Ift80, Igbp1, Igf1, Igfbp3,
Igfn1, Igsf1, Igsf5, Igsf9b, Ikzf2, Il17rd, Il1rap, Il24, Il33, Il5ra, Ildr1, Ildr2, Impdh1, Incenp, Ing5, Inpp4b, Inpp5a, Inppl1, Insig1, Insm2, Insr, Ipmk, Ipo7, Iqgap3, Irak3,
Ireb2, Irf6, Irs1, Isl1, ISOC2, Isy1, Itch, Itga5, Itgb8, Itih5, Itk, Itpkc, Itprip, Itpripl2, Ivns1abp, Jade1, Jazf1, Jmjd6, Jph2, Jph4, Kat6a, Kat6b, Kat8, Katnip, Kazn,
Kbtbd8, Kcna1, Kcnab2, Kcnc1, Kcnc2, Kcne4, Kcnip2, Kcnj1, Kcnj16, Kcnj2, Kcnk10, Kcnk13, Kcnma1, Kcnq4, Kctd15, Kctd20, Kctd7, Kctd9, Kdelr3, Kdf1, Kdm2a, Kdm3a, Kdm5a, Kdm6b, Khnyn, KIAA0040,
KIAA0355, KIAA0408, KIAA1324L, KIAA1755, Kidins220, Kif14, Kif15, Kif1a, Kif1b, Kif1c, Kif26b, Kif3b, Kif6, Kirrel1, Kitl, Klf12, Klf13, Klf2, Klf3, Klf4, Klf6, Klf9, Klhdc10, Klhl12, Klhl15,
Klhl18, Klhl23, Klhl25, Klhl28, Klhl31, Klhl32, Klk10, Kmt2d, Kmt5a, Kndc1, Kpna4, Kpna6, Kras, Krt15, Krt32, Krt71, Lamc2, Lamc3, Larp1, Larp4b, Lclat1, Ldb3, Ldlr, Ldlrad3, Ldlrad4,
Ldlrap1, Lemd1, Lemd3, Leprot, Lgals8, Lgalsl, Lgi2, Lhx1, Lhx4, Limd1, Lims1, Lin7c, LINC00598, LINC01565, Liph, Lmln, Lmna, Lmnb1, Lmod1, Lmtk2, Lmx1b, Lnx1, Lonrf1, Lpar2, Lpcat2,
Lpcat3, Lpgat1, Lpin2, Lpp, Lrch1, Lrch4, Lrp2bp, Lrp6, Lrrc20, Lrrc3, Lrrc55, Lrrc7, Lrrc8b, Lrrc8d, Lrrcc1, Lrrtm4, Lsamp, Lsm11, Lss, Ltbp4, Lurap1l, Lzts3, Macc1, Macf1, Macrod2,
Maf, Mafb, Mafg, Maml1, Mamld1, Manbal, Maoa, Map1lc3b, Map2k4, Map2k5, Map3k13, Map3k2, Map3k9, Map4, Map4k4, Mapk1, Mapk14, Mapk9, Mapkapk3, Marchf1, Marchf3, Marchf4, Marchf8, Marcks, Mark1,
Marveld1, Mast3, Mat2a, Matn1, Matn3, Mb21d2, Mbnl3, Mbtd1, Mcf2l, Mcl1, Mcm10, Mcur1, Mef2a, Megf11, Megf8, Meltf, Mest, Mettl15, Mettl21a, Mettl8, Mettl9, Mex3b, Mfap3, Mfn1, MFSD4B,
Mga, Mgst3, Mib1, Micos10, Mief2, Mier3, Mif4gd, Mlec, Mlf1, Mllt1, Mmp19, Mmp24, Moap1, Mob1b, Morf4l1, Morf4l2, Mpeg1, Mphosph8, Mppe1, Mprip, Mpzl1, Mr1, Mreg, Mro, Mrpl17,
Mrpl19, Mrpl35, Mrpl50, Mta1, Mtarc1, Mtcl3, Mtg2, Mtmr4, Mtmr9, Mtnr1b, Mturn, Mtus2, Mucl3, Mxd1, Mxd3, Mxd4, Mycn, Myh3, Myo16, Myo1d, Myo6, Myom1, Mysm1, N4bp2, N4bp2l1,
Naa30, Naa40, Naa50, Naga, Nanos1, Nap1l5, Natd1, Nav1, Nav2, Nav3, Ncam1, Ncan, Ncbp3, Ncdn, Nckap5, Nckap5l, Nckipsd, Ncoa4, Ncs1, Nde1, Ndfip2, Ndp, Ndrg1, Ndst1, Ndufb4,
Necap1, Nefm, Negr1, Nek2, Nemp2, Nes, Neto1, Neurod4, Neurog2, Nexmif, Nf2, Nfatc1, Nfia, Nfib, Nfxl1, Nfyc, Nhsl1, Niban1, Nkiras2, Nlk, Nmt2, Nod1, Nol10, Nolc1, Nomo1,
NOMO2, NOMO3, Nono, Nos1ap, Notch2, NOTCH2NL, Notch4, Npas3, Npm2, Npnt, Cnp, Npr3, Nptx1, Nptxr, Nr2c2, Nr3c1, Nr4a3, Nras, Nrep, Nrg1, Nsd1, Nsd2, Nt5dc3, Ntng1, Ntrk2,
Ntrk3, Nts, Nuak1, Nuak2, Nwd1, Nwd2, Nxf1, Nxph1, Nxph3, Nyap2, Oca2, Ogt, Onecut2, Opa3, Opcml, Oprl1, Or9q1, Osm, Otud3, Otud4, Otud7a, Oxr1, Oxtr, P2ry2, P3h1,
Pacsin2, Pafah1b1, Pafah1b2, Pak2, Pak5, Pakap, Papolg, Pappa2, Parp9, Pate3, Pax5, Pax6, Pax7, PBOV1, Pcbp2, Pcdh10, Pcdh15, Pcdh18, Pcdhga7, Pcgf3, Pcid2, Pcsk6, Pcsk9, Pde11a, Pde1a,
Pde3b, Pde4d, Pdgfa, Pdgfb, Pdgfc, Pdgfra, Pdk1, Pdk3, Pdp2, Pdxk, Peak1, Peg10, Peli2, Per3, Pex11g, Pex3, Pfdn1, Pfkfb2, Pfkfb4, Pgp, Pgr, Phactr2, Phc3, Phf13, Phf19,
Phf21b, Phf3, Phip, Phlpp2, Phtf2, Pi15, Pi4k2b, Pigk, Pigm, Pik3r1, Pik3r5, Pitpnm2, Pitx1, Pkia, Pak1, Pla2g15, Pla2r1, Plaat5, Plag1, Plagl2, Plat, Plcb4, Plcg1, Plcl1, Plcxd3,
Plekha1, Plekha2, Plekhh2, Plekhm3, Plod1, Plp1, Plpbp, Plxna4, Plxnc1, Pml, Pmp2, Pnma8a, Pnp, Pnpla5, Pofut1, Pogk, Poglut2, Pola1, Poldip3, Pole3, Polr1d, Polr3f, Pou2f1, Ppara, Ppcs,
Ppfia4, Ppfibp1, Ppie, Ppil6, Ppm1a, Ppm1d, Ppm1e, Ppp1r12b, Ppp1r15b, Ppp1r16a, Ppp1r16b, Ppp1r3b, Ppp2r2c, Ppp2r2d, Ppp3ca, Ppp4r3b, Ppp6r1, Prdm11, Prdm15, Prdm2, Prelid2, Prelp, Prepl, Prickle2, Prkab2,
Prkacb, Prkcb, Prkn, Prlr, Proser1, Prpf18, Prpf4b, Prr14l, Prr18, Prr5l, Prrc2b, Prrc2c, Prss27, Psapl1, Psd3, Pskh1, Psmb2, Psmb7, Psmc2, Psmd11, Psmf1, Psors1c2, Pstpip2, Ptafr, Ptar1,
Ptbp2, Ptgis, Ptgr3, Ptp4a1, Ptpn14, Ptpn2, Ptprb, Ptprk, Ptprq, Ptprs, Ptprt, Pttg1ip, Purb, Purg, Pwwp2a, Pmp22, Pxmp4, Pygo2, Qki, R3hcc1l, Rab11fip2, Rab11fip3, Rab11fip4, Rab12, Rab22a,
Rab2a, Rab32, Rab33b, Rab3b, Rab9, Rad21, Raf1, Rag1, Ralbp1, Ralgapa2, Rap1b, Rap1gap2, Rap2a, Rap2b, Rasal2, Rasd2, Rasgrp1, Rasgrp3, Rasl10b, Rassf5, Rassf8, Rbm12, Rbm19, Rbm20, Rbm33,
Rbm41, Rbm8a, Rcan1, Rcbtb1, Pan2, Relt, Rem1, Rev3l, Rffl, Rflnb, Rfx7, Rgma, Rgs14, Rgs3, Rgs9bp, Rhbdd1, Rhobtb1, Rimkla, Rims1, Rims2, Rims4, Ripk1, Rnasel, Rnd2, Rnd3,
Rnf11, Rnf114, Rnf125, Rnf138, Rnf139, Rnf152, Rnf180, Rnf19a, Rnf215, Rnf217, Rnf224, Rnf39, Rnf43, Rnls, Rpia, Rpl15, Rpp14, Rprd2, Rps6kb1, Rps6kc1, Rptor, Rragd, Rreb1, Rrp15, Rtl6,
Rufy2, Runx1t1, Runx2, Rxra, Rxrb, Samd4, Sar1b, Sarm1, Sbno1, Scai, Scamp1, Scd1, Scmh1, Scml2, Scn1a, Scn2a, Scn2b, Scn3a, Scrn1, Scube3, Sdc1, Sdc2, Sdhc, Sdk1, Sec14l5,
Sec16a, Sec63, Secisbp2l, Selenoh, Sema3c, Sema5a, Sema6a, Senp5, Sepsecs, Septin6, Septin8, Serp1, Serpina6, Sertad2, Sertm1, Sestd1, Setdb2, Sfmbt2, Sfpq, Sft2d3, Sgcb, Sgsm1, Sgtb, Sh2b3, Sh2d5,
Sh3bp4, Sh3d19, Sh3glb1, Sh3pxd2a, Sh3tc2, Shb, Shc3, Shisa6, Shisa7, Shisal1, Sik3, Slc12a1, Slc13a5, Slc16a14, Slc16a7, Slc17a4, Slc1a2, Slc22a15, Slc22a16, Slc22a5, Slc24a1, Slc25a21, Slc25a25, Slc25a40, Slc25a44,
Slc26a2, Slc2a12, Slc30a6, Slc35b2, Slc35f2, Slc36a1, Slc37a4, Slc41a3, Slc44a2, Slc46a1, Slc4a10, Slc4a3, Slc4a4, Slc4a7, Slc4a8, Slc5a3, Slc6a20b, Slc6a3, Slc6a4, Slc71a2, Slc7a11, Slc7a14, Slc7a1, Slc9a6, Slc9a9,
SLCO1B1, SLCO1B3, Smad2, Smad3, Smad6, Smad7, Smap1, Smarcad1, Smim12, Smim3, Smpd3, Smpdl3a, Snrnp48, Snx1, Snx18, Snx20, Snx21, Snx24, Sobp, Socs2, Socs6, Sod3, Sorbs1, Xdh, Sorl1,
Sox12, Sox4, Sox8, Spag9, Spast, Spata2, Spata2l, Spcs3, Spdef, Spin1, Spink5, Spock3, Sppl2b, Sppl3, Sprtn, Spry3, Spryd3, Sptan1, Sptb, Sptbn2, Sptlc2, Sptlc3, Sptssa, Srf, Srgap1,
Srgap3, Srp9, Srr, Srsf11, Srsf3, Srsf7, SRSF8, Ssc4d, Ssh1, Sspn, Ssx2ip, St6galnac3, St6galnac4, St8sia1, St8sia2, Stab2, Stam, Stard13, Stard4, Stard5, Stat2, Steap3, Steap4, Stim2, Stimate,
Stk10, Stk16, Stk17b, Stk32b, Stk38, Stk38l, Stk40, Stmn2, Stn1, Stradb, Strbp, Strn, Stub1, Stx16, Stx1a, Stx3, Stxbp1, Sub1, Sufu, Sult4a1, Sun1, Sun2, Sun3, Supt16, Supt4a,
Syk, Syn2, Syndig1, Syne1, Synpo, Sys1, Syt1, Syt15, Syt16, Tab1, Tab3, Taf5, Taf5l, Tafa4, Tafa5, Tal1, Tango6, Taok2, Taok3, Tapt1, Tarbp1, Tatdn2, Tax1bp3, Tbc1d22a, Tbc1d24,
Tbccd1, Tbl1x, Tbl1xr1, Tbr1, Tbx18, Tc2n, Tceanc2, Tcfl5, Tchp, Tcp10, TCP10L2, Tdg, Tdp1, Tef, Tenm1, Tent4a, Tent5c, Tet1, Tet2, Tet3, Tex2, Tex22, Tex264, Tfap2b, Tfdp1,
Tfdp2, Tfr2, Tgfb3, Tgfbi, Thap3, Thsd4, Tifa, Timm29, Tlcd4, Tlcd5, Tle3, Tlk1, Tlk2, Tll1, Tmem119, Tmem131, Tmem135, Tmem163, Tmem164, Tmem169, Tmem179, Tmem181a, Tmem245, Tmem260, Tmem33,
Tmem52b, TMEM56-RWDD3, Tmem64, Tmem86a, Tmem87a, Tmem88, Tmem97, TMSB15B, Tmx1, Tnfrsf19, Tnfsf11, Tnip1, Tnn, Tnpo1, Tnrc18, Tnrc6b, Tomm5, Tor1aip2, Lcp1, Tpcn2, Tpk1, Tprg1, Traf3, Trafd1, Trak2,
Trank1, Trdmt1, Trhde, Trib1, Trib2, Tril, Trim13, Trim25, Trim32, Trim33, Trim35, Trim41, Trim55, Trim58, Trim62, Trim9, TRL-AAG2-3, Trpm6, Trpm7, Trpm8, Trps1, Tshz2, Tspan14, Tspan6, Tspan9,
Ttc23, Ttc33, Ttc9, Ttpal, Ttyh2, Tub, Tubb2a, Tubb4a, Tubb6, Tusc1, Twsg1, Txlnb, Txlng, Txnip, Tyw3, Ube2d4, Ube2e1, Ube2g1, Ube2g2, Ube2k, Ube2ql1, Ube2z, Ube3a, Ubfd1, Ubiad1,
Ubtd2, Uck1, Uck2, Ucp3, Ufd1, Ulk1, Unc119b, Unc13b, Unc13d, Unc45b, Usf3, Usp13, Usp29, Usp34, Usp36, Usp4, Usp42, Usp46, Usp6nl, Usp7, Uvrag, Vangl2, Vapa, Vapb, Vars1,
Vash2, Vat1l, Vax1, Vcp, Vgll4, Vim, Vps13c, Vps13d, Vps37c, Vps41, Vps53, Vstm4, Wasf3, Wasl, Wdfy1, Wdr26, Wdr33, Wdr37, Wdr48, Wdr5, Wdr59, Wdr82, Wdr88, Wfdc8, Wfikkn2,
Wfs1, Wipf1, Wnt4, Wnt5a, Wscd1, Xkr4, Xkr6, Xylt1, Yap1, Yars2, Yipf6, Ypel3, Ywhae, Zbtb21, Zbtb34, Zbtb40, Zbtb42, Zbtb43, Zbtb47, Zbtb5, Zbtb8b, Zc3h12c, Zc3h4, Zcchc24, Zdbf2,
Zdhhc22, Zdhhc3, Zdhhc5, Zdhhc8, Zfhx4, Zfp142, Zfp212, Zfp28, Zfp280c, Zfp346, Zfp354a, Zfp367, Zfp385c, Zfp407, Zfp41, Zfp445, Zfp46, Zfp512b, Zfp518b, Zfp526, Zfp609, Zfp641, Zfp652, Zfp664, Zfp667,
Zfp689, Zfp770, Zfp91, Zfp93, Zfr, Zfx, ZFY, Zhx3, Zic5, Zkscan1, Zkscan2, Zmym2, Zmym4, ZNF282, ZNF3, ZNF324, ZNF324B, ZNF395, ZNF469, ZNF623, ZNF780B, ZNF80, ZNF831, ZNF853, ZNF862,
Znrf2, Zscan12, Zswim6, Zswim7, Zwilch, Zxdc

Gene set: mmu-miR-767
